PMC2574672__F2
Homo sapiens, Harmonizome dataset PFOCR Pathway Figure Associations 2023

Iron-sulfur (Fe-S) cluster biogenesis in eukaryotes (Pathway Figure Optical Character Recognition, )

Study: PMC2574672
Link: https://pfocr.wikipathways.org/figures/PMC2574672__F2.html
Set type: pathway

Genes (12):
HSPA9, NUBP1, HSCB, FXN, NUBP2, GLRX5, NARF, CIAO1, FDXR, ISCU, FES, ABCB7
